indole-3-pyruvate monooxygenase activity
Arabidopsis thaliana, Gene Ontology annotations

Catalysis of the reaction: 3-(indol-3-yl)pyruvate + NADPH + O2 + H+ = indole-3-acetate + carbon dioxide + NADP + H2O.

Identifier: GO:0103075
Parent terms: is a oxidoreductase activity, acting on paired donors, with incorporation or reduction of molecular oxygen, NAD(P)H as one donor, and incorporation of one atom of oxygen
Aspect: molecular function
Evidence codes: IDA direct assay; IEA electronic annotation

Genes annotated directly (1):
- YUC8 (Flavin-binding monooxygenase family protein): enables, IDA PMID:27827441; IEA

Genes annotated directly: enables, IEA (10):
- YUC11 (Flavin-binding monooxygenase family protein)
- YUC10 (Flavin-containing monooxygenase family protein)
- YUC1 (Flavin-binding monooxygenase family protein)
- YUC7 (YUCCA 7)
- YUC6 (Flavin-binding monooxygenase family protein)
- YUC3 (YUCCA 3)
- YUC4 (Flavin-binding monooxygenase family protein)
- YUC5 (Flavin-binding monooxygenase family protein)
- YUC2 (Flavin-binding monooxygenase family protein)
- YUC9 (YUCCA 9)
